protein repair
Escherichia coli K-12, Gene Ontology annotations

The process of restoring a protein to its original state after damage by such things as oxidation or spontaneous decomposition of residues.

Identifier: GO:0030091
Parent terms: is a protein metabolic process
Child terms with annotated genes: protein deglycation (3)
Aspect: biological process
Evidence codes: IBA biological aspect of ancestor; IDA direct assay; IEA electronic annotation; IMP mutant phenotype

Genes annotated directly (12):
- msrA (methionine sulfoxide reductase A): involved in, IDA PMID:15057280
- yfaE (ferredoxin-like diferric-tyrosyl radical cofactor maintenance protein YfaE): acts upstream of or within, IDA PMID:17880186
- msrP (protein-L-methionine sulfoxide reductase catalytic subunit MsrP): involved in, IDA PMID:26641313; IEA
- ytfE: acts upstream of or within, IDA PMID:17289666 | involved in, IEA; IBA
- msrB (methionine sulfoxide reductase B): involved in, IDA PMID:15057280; IMP PMID:15057280; IEA
- msrQ (membrane-bound flavocytochrome MsrQ): involved in, IDA PMID:26641313; IEA
- yajL (protein/nucleic acid deglycase 3): acts upstream of or within, IDA PMID:26774339
- hchA (protein/nucleic acid deglycase 1): acts upstream of or within, IDA PMID:26102038 | involved in, IEA
- yhbO (protein/nucleic acid deglycase 2): acts upstream of or within, IDA PMID:26774339
- pcm (protein-L-isoaspartate O-methyltransferase): acts upstream of or within, IMP PMID:16000706 | involved in, IEA
- fre (NAD(P)H-flavin reductase): acts upstream of or within, IMP PMID:8360156
- eutA (ethanolamine ammonia-lyase reactivase EutA): acts upstream of or within, IDA PMID:15466038
